Compound: PD227934
Species: Homo sapiens
Database: Probes & Drugs

Targets (7):
- NFKB1 (nuclear factor kappa B subunit 1): biochemical pActivity 6.1
- NFKB2 (nuclear factor kappa B subunit 2): biochemical pActivity 6.1
- NPC1 (NPC intracellular cholesterol transporter 1): biochemical pActivity 6.2
- RAB9A (RAB9A, member RAS oncogene family): biochemical pActivity 6.5
- RELA (RELA proto-oncogene, NF-kB subunit): biochemical pActivity 6.1
- RORC (RAR related orphan receptor C): biochemical pActivity 5.05
- SMN1 (survival of motor neuron 1, telomeric): biochemical pActivity 5.4
